Drug targets in DrugBank (Homo sapiens), drug, status and target genes

S-777469 (status not stated): CNR2
WIN 55212-2 (experimental): CNR2, CNR1
PR-15 (status not stated): COL1A2, COL3A1, COL1A1
Collagenase clostridium histolyticum (approved): COL3A1, COL2A1, COL1A1
TRC093 (status not stated): COL4A4
(3,4-DIHYDROXY-2-NITROPHENYL)(PHENYL)METHANONE (experimental): COMT
3,5-Dinitrocatechol (experimental): COMT
7,8-dihydroxy-4-phenyl-2H-chromen-2-one (experimental): COMT
BIA (experimental): COMT
Entacapone (approved): COMT
N-[(E)-3-[(2R,3S,4R,5R)-5-(6-Aminopurin-9-yl)-3,4-dihydroxyoxolan-2-yl]prop-2-enyl]-2,3-dihydroxy-5-nitrobenzamide (experimental): COMT
Nebicapone (status not stated): COMT
Opicapone (approved): COMT
Tolcapone (approved, withdrawn): COMT
Feruloyl Coenzyme A (experimental): COMTD1
Sinapoyl coenzyme A (experimental): COMTD1
(2R)-2-benzyl-3-nitropropanoic acid (experimental): CPA1
(2R)-4,4-dihydroxy-5-nitro-2-(phenylmethyl)pentanoic acid (experimental): CPA1
2-Benzyl-3-Iodopropanoic Acid (experimental): CPA1
D-Cysteine (experimental): CPA1
D-[(N-Hydroxyamino)Carbonyl]Phenylalanine (experimental): CPA1
L-[(N-Hydroxyamino)Carbonyl]Phenylalanine (experimental): CPA1
N-Carbamoylphenylalanine (experimental): CPA1
O-(((1R)-((N-(PHENYL-METHOXY-CARBONYL)-ALANYL)-AMINO)METHYL)HYDROXYPHOSPHINYL)3-L-PHENYLLACTATE (experimental): CPA1
O-(((1R)-((N-PHENYLMETHOXYCARBONYL-L-ALANYL)AMINO)ETHYL)HYDROXYPHOSPHONO)-L-BENZYLACETIC ACID (experimental): CPA1
OCTANE-1,3,5,7-TETRACARBOXYLIC ACID (experimental): CPA1
Phenylalanine-N-Sulfonamide (experimental): CPA1
(2S)-2-(3-Carbamimidamidophenyl)-3-[hydroxy(3-phenylpropyl)phosphoryl]propanoic acid (experimental): CPB1
(2S)-2-[3-(AMINOMETHYL)PHENYL]-3-[(R)-HYDROXY{(1R)-2-METHYL-1-[(PHENYLSULFONYL)AMINO]PROPYL}PHOSPHORYL]PROPANOIC ACID (experimental): CPB1
(2S)-2-[3-(AMINOMETHYL)PHENYL]-3-[(R)-[(1R)-1-{[(BENZYLOXY)CARBONYL]AMINO}-2-METHYLPROPYL](HYDROXY)PHOSPHORYL]PROPANOIC ACID (experimental): CPB1
(2S)-2-[3-(AMINOMETHYL)PHENYL]-3-{(S)-HYDROXY[(1R)-2-METHYL-1-{[(2-PHENYLETHYL)SULFONYL]AMINO}PROPYL]PHOSPHORYL}PROPANOIC ACID (experimental): CPB1
(5R,6S,8S)-8-[3-(AMINOMETHYL)PHENYL]-6-HYDROXY-5-ISOPROPYL-3-OXO-1-PHENYL-2,7-DIOXA-4-AZA-6-PHOSPHANONAN-9-OIC ACID 6-OXIDE (experimental): CPB1
BX-528 (experimental): CPB1
2-(3-GUANIDINOPHENYL)-3-MERCAPTOPROPANOIC ACID (experimental): CPB2, CPB1
AZD-9684 (status not stated): CPB2
Prothrombin (approved): CPB2, FGB, FGA, F13A1
UK-396,082 (status not stated): CPB2
Guanidinoethylmercaptosuccinic acid (experimental): CPD
ORE-1001 (status not stated): CPN2, CPN1, ACE2
Carglumic acid (approved): CPS1
